regulation of ketone biosynthetic process
Homo sapiens, Harmonizome dataset GO Biological Process Annotations 2023

Any process that modulates the frequency, rate or extent of the chemical reactions and pathways resulting in the formation of a ketone, carried out by individual cells. (Gene Ontology, GO_0010566)

Link: http://amigo.geneontology.org/amigo/term/GO_0010566
Set type: biological process
Association: gene-biological process associations from curated gene annotations
Measurement: association by literature curation

Genes (7):
- AKR1C3 (aldo-keto reductase family 1 member C3)
- CLCN2 (chloride voltage-gated channel 2)
- DGKQ (diacylglycerol kinase theta)
- EGR1 (early growth response 1)
- H6PD (hexose-6-phosphate dehydrogenase/glucose 1-dehydrogenase)
- PPTC7 (protein phosphatase targeting COQ7)
- SIRT5 (sirtuin 5)
